small seminiferous tubules
Rattus norvegicus, Rat Genome Database, Mammalian Phenotype annotations

reduced diameter of the tubules in the testes where spermatogenesis occurs

Identifier: MP:0001153
Synonyms: narrow seminiferous tubules
Parent terms: is a abnormal seminiferous tubule size

Genes whose perturbation gives this phenotype (2):
- Tp53 (tumor protein p53): PMID:28834365
- Wwox (WW domain-containing oxidoreductase): PMID:18676360
